# PMC10237620__F1

Organism: Homo sapiens
Source: Harmonizome dataset PFOCR Pathway Figure Associations 2024
Set type: pathway
Association: protein-pathway associations extracted from figures in published literature
Measurement: association by literature curation

MTOR signaling pathway in cardiac aging (Pathway Figure Optical Character Recognition, )

Genes (11):
- MST1 (macrophage stimulating 1)
- TSC1 (TSC complex subunit 1)
- ATG13 (autophagy related 13)
- MTOR (mechanistic target of rapamycin kinase)
- TSC2 (TSC complex subunit 2)
- PINK1 (PTEN induced kinase 1)
- SGK1 (serum/glucocorticoid regulated kinase 1)
- MLST8 (MTOR associated protein MLST8)
- ULK1 (unc-51 like autophagy activating kinase 1)
- DEPTOR (DEP domain containing MTOR interacting protein)
- RHO (rhodopsin)

Study: PMC10237620
Link: https://pfocr.wikipathways.org/figures/PMC10237620__F1.html
